Organism: Homo sapiens
Source: miEAA, GO Annotations mature

microRNAs (1):
hsa-miR-199a-5p

microRNA set: positive regulation of myoblast differentiation (GO:0045663)
